Gene set: ATF1
Species: Mus musculus
Database: Enrichr library JASPAR PWM Mouse 2025
Set type: genes with a predicted binding motif of a transcription factor near the promoter
Resource: https://jaspar.elixir.no/

Genes (296):
Mvk, OR14C36, Nop53, Timp3, ZNF429, Ffar3, Ripk2, Gkn1, Bub1, Dnajb2, Picalm, Gbp6, Zc3h4, Gzmk, Med31, Lmtk2, Ginm1, TNFRSF10D, Aldh3b2, Srp54a, OR5H15, Ift20, Smim10l3, Gtpbp10, CLDN34,
Skic8, Ermard, Bpifb2, Bltp1, Med20, Siva1, Reep1, Crisp1, SPATA31F1, Ppil4, Odaph, Phf11, Ddx23, OR8G5, Sik3, Fam91a1, Nrl, OR51V1, Slc30a6, Atrip, Foxs1, Ch25h, Mafk, Mecr, Coq7,
H4C15, Or4c15, Cd83, Tinf2, FAM9B, Trmt10a, OR5P2, Sts, Emd, Jmy, Eif4a1, KRTAP4-3, Senp2, Gsdmc, R3hdm1, Or4c11, Ogt, Ranbp2, Gzmb, Ikbkb, Trim39, Chia1, Asmt, Cebpb, SPINK9,
Ap3s1, NLGN4Y, Sctr, Kbtbd3, Cavin4, Hsd3b1, Ifna7, Ip6k1, Klhl15, Taf11, Trim26, Or2ag2, Tmc2, Larp7, Eprs1, REG1B, Alkbh3, Fam220a, Ccdc136, Nup133, Oxsr1, Zik1, OR4X2, Clcn3, Cox6b1,
Arl2, Magohb, VN1R5, Tra2a, Akr1b10, Fmo4, Pafah1b2, Ift172, Nlrp4e, Or2a14, Eif1ax, Or5d18, Snrnp27, Pnpo, Tmprss2, Mepe, Zbtb8a, Cdc26, Or52n2, Dhrs7b, Abhd4, OR7G2, Csta1, Srebf2, ERVFRD-1,
ZNF233, Gls2, Zfp536, Ube3c, OR5T2, Ces1g, Vps37b, Hoxa11, Gbp4, Magea10, Map1lc3a, OR4A16, Entpd4, Zfp593, SERPINB3, Pkn1, Nat8, Ccdc47, Hspa5, Zfand2b, Or8k3, Fahd1, Cuedc2, Rap2a, H2al3,
Plin4, Homez, Svs3a, Mlxipl, Rilpl2, Umad1, Nolc1, PRAMEF7, Cd40lg, Tbc1d15, Usp2, ACSM2B, H2bc13, Csnk1g2, Alyref, Stx6, Spop, Plpp6, Cenpe, ZNF724, Serpinb9, Chordc1, Mmab, DYNLT2, Nhlrc3,
Wdr35, Tex13d, SERPINA3, Zfp367, Dad1, Nop58, Gstm1, Shisa6, Sycp3, Potefam1, Atg12, Msantd5, ZNF34, Dok7, Sh3d19, TAS2R14, Rbm18, Cox7a2l, Kpna2, Anks1, Dnaja2, KRTAP10-11, Grb2, Ccdc25, Tnfaip1,
Smim19, Tyr, Clec1b, Etv2, Or6c70, Tm4sf4, Isca1, Tmco1, RBMY1D, Rnf40, Bcl2a1a, Cysrt1, Zfp219, Atp13a3, Fam120a, Wdcp, Trnt1, Defa6, Kdelr2, Zfand2a, Cmip, Gm21992, Mrgprx1, Ndufa2, Zranb1,
Cycs, Sh3gl1, ZNF845, Mageb6-ps, Wac, SPIN2B, Aph1b, S100a9, Klrc1, Or10a3, Abhd10, Adipor1, H2ac4, Habp4, SLC22A9, SSX4B, Mapda, Tmem147, Sdhb, ZNF791, Nr4a3, Snapc2, OR7A17, Mia3, Batf,
Afg2a, Nxt2, Eef2, TAS2R10, Slc20a2, Or4b1, Rab7b, Lekr1, Ddx42, Mcm7, TAF1L, Or9i1, Tulp4, Kctd16, Sult4a1, Prdx5, Ube2b, Eif3d, OR2AK2, Dnajb7, Braf, Rpa3, Kics2, Rtl8c, TCL1B,
Lcmt2, Mogat1, Adrb2, Prl, Klk1, Cwc22, FAM90A19, CES2, Cers1, Pcdhb4, Ppt1, Or3a1, Sirpb1a, Gpx2, Ifng, Csf2ra, Tead1, LILRB5, Or5an1, Fam76b, Samd12
